CAMK2B (calcium/calmodulin dependent protein kinase II beta)
Homo sapiens, KEA3, ARCHS4.coexp library

Content: genes co-expressed with the kinase across public RNA-seq samples

Co-expressed genes (300):
GRIN2C CTXN1 KIF3C KIF5A PALM RUNDC3A HRH3 DLGAP1 ATP6V0A1 PACSIN1 ELAVL3 YWHAG PGBD5 AGAP2 SULT4A1 PDE1B NYAP1 ATP9A CAMKK2 SCN4B MCF2L ADGRB2 PPP2R2C GDI1 TAFA5
HAPLN4 FAM219A MTSS2 BRSK1 GABRD RPH3A PRR35 GAS7 PRRT1 MAP1A SV2B MPPED1 SNAP25 PNMA2 KCNJ4 SOWAHA DLG4 CALY SYN2 CHST1 CNKSR2 PLEKHB1 RAP1GAP DLGAP3 GALNT9
GRIN1 NPTXR CEND1 SLC25A23 KCNT1 CELF3 HSPA12A ABLIM2 ASPHD1 GRM4 LGI3 LYNX1 PPP2R5B CAMK2N1 BSN SRCIN1 CALM3 ATP1A3 CACNG7 NAPB ANKRD24 TMEM59L ADAM11 SMIM10L2A IQSEC3
TOM1L2 APLP1 VAMP2 GABRG2 FAIM2 KCNH3 IDS NCDN SHANK1 PAQR6 STX1A MTURN ATP1A2 EEF1A2 CAMK2A FBXO2 TTBK1 NAP1L2 NXPH3 SH3GL2 UNC5A TPPP CAMKV OPCML DUSP8
SLC17A7 NMNAT2 KIAA0513 KNDC1 KCNA1 KCNC3 APBA1 CRTC1 CARNS1 B3GAT1 PSD MGAT3 KCNC1 ADAM22 FAM131B NGEF PRKCG RCAN2 PPFIA4 PIANP PDE2A THRA DYNC1I1 PREPL HCN2
GOLGA7B SLC8A2 AK5 ZBTB18 ARHGEF4 MAPK8IP2 LMTK1 SEZ6L2 KCNA2 SMIM10L2B RASGRF1 CADM2 MBP ADGRB1 TOLLIP FAM107A TUBB4A RIMS4 CASKIN1 SEPTIN5 CPLX1 KIF1A TMEM179 ATP2B2 SCN2A
TEF PTPN5 SNAP91 SCN1B FBXO41 PNCK DPP6 JPH3 CNTNAP1 MOBP HPCA CDH22 SEPTIN3 PPFIA3 MAPRE3 NCS1 CLSTN1 CDK5R2 CALN1 IGSF8 TMEM151A GPR162 ATP2B3 FRMPD4 SYN1
NRGN KCNQ2 DNAJC6 SPTBN4 APBB1 STMN3 TCEAL6 CABP1 GABRA6 DNAJB2 FBXO44 RGS11 JPH4 CHN1 DDN GABBR1 RASD2 SLC22A17 HPCAL4 RBFOX1 GPR158 FBXL16 CERS1 SNCB CACNG3
SRRM3 TMEM130 ADCY1 SYT7 RBFOX3 PI4KA SNPH ABCA2 MGAT5B SEPTIN4 PKD1 RNF208 PDZD4 TMEM151B RAPGEF4 SCN2B CA11 IQSEC2 SCAMP5 REEP2 LRTM2 SLC12A5 PHYHIP OLFM1 SYNGR3
LMTK3 NPTX1 CLSTN3 B4GAT1 TMOD2 CADM3 PDXP MAPK8IP1 CHRM1 STX1B GABBR2 ENO2 KCNS1 ARNT2 ZNF365 DGKZ ABR CPLX2 ASPNAT BRSK2 CAMKK1 PIP5K1C ACAP3 DNM1 PRKCZ
PRKAR1B RIMS3 NEURL1 GNG7 MAPK8IP3 SYNGR1 CALM1 GNAO1 PRRT2 ADCY5 CBLN3 SLC6A17 SYP FAM163B CAMTA2 DOCK3 ARHGDIG UNC13A RAB6B KCNJ9 SV2A PSD3 MAPT SHC3 CHD5
NDRG4 CLCN4 CLIP3 PNMA8B EPB41L1 PHF24 NSF NDRG2 LRRC4B CTNND2 PITPNM3 CBX7 RNF112 DIRAS2 MAP3K10 CAMK1D ADGRL1 KLC2 STXBP1 ARHGEF25 NRXN2 PPP3R1 DIRAS1 SPTBN2 RAB3A
